# glycosyltransferase activity

Organism: Sus scrofa
Source: Gene Ontology annotations
Aspect: molecular function
Evidence codes: IBA biological aspect of ancestor; IDA direct assay; IEA electronic annotation

Catalysis of the transfer of a glycosyl group from one compound (donor) to another (acceptor).

Genes annotated directly (4):
- EXTL3 (exostosin like glycosyltransferase 3): enables, IEA; IBA
- FUT8 (fucosyltransferase 8): enables, IDA PMID:10902914; IEA
- OGT (O-linked N-acetylglucosamine (GlcNAc) transferase): enables, IEA; IBA
- PGAP4 (post-GPI attachment to proteins GalNAc transferase 4): enables, IEA; IBA

Genes annotated directly: enables, IEA (73):
B4GALT2, B4GALT7, PARP8, XXYLT1, A0A287BBU6, TIPARP, GCNT1, LARGE2, A0A287AN73, EXT1, B4GALT5, LOC397380, PARP9, B3GLCT, MFNG, ALG12, GXYLT2, GLT8D2, PIGA, B4GALT3, GLT1D1, MGAT4B, A0A287AIY2, EXTL1, PKM,
TNKS2, B4GALT6, CHPF, PARP12, FUT4, ZC3HAV1, GCNT3, PIGZ, LFNG, A0A5G2QHX1, LARGE1, LOC100152566, CHSY1, GYG1, MGAT5, GLT8D1, EXTL2, GCNT4, RFNG, ALG2, FUT9, TNKS, B4GALT1, GCNT7, PARP14,
PARP2, GYG2, PARP1, PARP4, PARP15, GXYLT1, XYLT2, PARP16, EXT2, ALG11, POFUT4, LOC100513844, EOGT, ALG1, PARP11, PARP3, LOC110256581, FUT7, PIGB, ALG9, POFUT3, UGCG, XYLT1

Genes annotated directly: enables, IBA (6):
GGTA1, B3GALT4, MGAT3, LOC100156618, B3GNT5, GLT6D1

Further genes annotated to more specific terms (173):
SIRT2 QNG1 PYGL DPY19L4 ST6GAL2 ST6GAL1 GYS1 C17H20orf173 B3GALNT1 A4GALT POGLUT3 CHPF2 I3LC68 PRTFDC1 TMTC2 GBA1 GALNT1 A0A287A3B9 A0A286ZRB6 PNP B3GAT1 GBGT1 GBE1 POMGNT1 POGLUT2
ST8SIA6 PPAT AGL LALBA B3GAT2 B3GALT2 GALNT5 FUT1 ST3GAL3 GALNT3 POGLUT1 B3GALNT2 MTAP QTRT1 B3GNT6 DPY19L1 UGGT2 STT3A DPM1 ST3GAL2 STT3B ALG13 HAS1 LACC1 B3GALT5
ALG10 TMEM260 GALNT2 ALG8 QPRT B3GNT2 SIRT4 GALNT17 ART1 UGT8 ALG6 UGT2B31 GALNT10 LOC100517735 SIRT6 B4GALNT3 ST8SIA1 GALNT4 ST6GALNAC1 POMT1 ST6GALNAC3 COLGALT1 ST8SIA5 ST6GALNAC2 GALNT7
FUT2B GALNT11 DPY19L2 A0A287B562 B3GNT7 GALNT12 EPM2A B3GALT6 A0A8D0NP23 UPP1 F1RUQ4 PLOD3 CSGALNACT1 MGAT1 NAMPT FUT2 MGAT5B NEURL4 QTMAN CHSY3 B4GALNT2 ALG5 HEXA HAS3 A0A8D0PRY3
POFUT1 ART3 ST3GAL6 A0A5G2QJ39 TMTC3 HAS2 ART5 MGAT4D B4GAT1 DPY19L3 A0A287A3T4 ST3GAL4 LOC100515394 GBA2 ST8SIA2 TMTC1 POFUT2 QTGAL GALNT15 PYGM PIGP ALG3 GALNT14 ST8SIA3 GALNT13
GALNT9 B3GNT9 HPRT1 LOC110255214 CSGALNACT2 ST3GAL5 ANKS6 B4GALNT1 UPP2 MGAT4C COLGALT2 B3GNT4 ST8SIA4 MGAT4A MGAT2 GALNTL6 B4GALNT4 ST6GALNAC4 ST6GALNAC5 B3GAT3 UMPS GALNT16 ST6GALNAC6 ARF4 A0A8W4FI10
GALNT8 PIGV RXYLT1 I3LTQ3 GALNT18 B3GNT3 QTRT2 B3GALT1 UGGT1 A4GNT ST3GAL1 PIGQ APRT POMT2 ART4 B3GNT8 GALNT6 TMTC4 GYS2 A0A8W4F6U6 LOC100516628 UGT1A6 PYGB

Identifier: GO:0016757
Synonyms: transferase activity, transferring glycosyl groups; transglycosidase activity; transglycosylase activity
Parent terms: is a transferase activity
Child terms with annotated genes: UDP-glycosyltransferase activity (140); sialyltransferase activity (21); hexosyltransferase activity (184); pentosyltransferase activity (52)
